Organism: Homo sapiens
Source: miEAA, miRPathDB GO Biological process mature

microRNAs (26):
- hsa-miR-29a-3p
- hsa-miR-200c-3p
- hsa-miR-199a-5p
- hsa-miR-200b-3p
- hsa-miR-29b-3p
- hsa-miR-34a-5p
- hsa-miR-99b-3p
- hsa-miR-195-5p
- hsa-miR-132-3p
- hsa-miR-451a
- hsa-miR-3675-5p
- hsa-miR-376c-3p
- hsa-miR-155-5p
- hsa-miR-429
- hsa-miR-21-5p
- hsa-miR-3690
- hsa-miR-142-3p
- hsa-miR-3610
- hsa-miR-668-3p
- hsa-miR-146a-5p
- hsa-miR-148a-3p
- hsa-miR-206
- hsa-miR-126-3p
- hsa-miR-15a-5p
- hsa-miR-15b-5p
- hsa-miR-214-3p

microRNA set: immune response-activating signal transduction
